ZFP91 (ZFP91 zinc finger protein, atypical E3 ubiquitin ligase)
Homo sapiens, GTRD 20.06

Method: at least one ChIP-seq meta-cluster of the factor in the promoter, -1000 to +100 bp from the transcription start site

Bound genes (1590):
C19orf73, ATOH1, RHOD, DCBLD1, LMBR1, SLC29A4, AC087521.3, E2F3, FZD9, TMX2-CTNND1, INTS6-AS1, MRPL39, ENSG00000248161, CDK3, EBI3, C5orf47, ABR, UBE3B, ISLR, PDIK1L, SEMA4C, EPHX1, PEX5, LOC105371773, TMEM123,
LEPROT, LINGO1-AS1, AL590787.1, DMAC2, AC110048.2, SARDH, FLNA, ENSG00000149557, ARHGAP1, B4GAT1, DNAH9, CYTH1, MLXIP, LINC00680, UBASH3B, PAN3, TATDN1, ENSG00000258465, MMP17, TTC23, SNX32, FNDC11, REXO1, ENSG00000257303, PRDM1,
NFIC, USP30, JAK2, ZNF564, FAM230C, SUCLG2, FAM131A, ESAM, TOM1L2, SNX8, GALNT11, HTATSF1, SOCS2, FGD5P1, AAAS, MSH5-SAPCD1, LOC107984948, GLT8D2, TRAPPC14, SEC1P, ANP32E, TRIP10, C5AR1, LINC01665, AL138995.1,
TEKT4, OTUB2, SMAP2, SEC14L1, AC012456.2, INKA2, GYPC, TYW5, SSBP4, ZNF256, KRT222, SMYD2, AC005840.2, FBLN7, CFP, ENSG00000225880, PNPLA6, DNAJC6, TSLIG1, LEPR, ITM2C, PNPO, MSLNL, ENSG00000248350, RNVU1-15,
SYNCRIP, IKZF4, SLC25A37, ENSG00000268222, CLDND1, RANGRF, DUS1L, NOL12, SEMA6B, GTF2A2, RPS6KL1, LINC00847, NSMAF, IRF2BP1, QTMAN, AL512652.1, EN2-DT, MYH10, DEUP1, PLEKHH1, TSC22D4, ENSG00000260475, IGKV6D-41, SSR4P1, AOX1,
WIZ, ING2, FBXO5, CACNG7, IL1R1, FMO5, AQP8, ZFAND5, TK2, ENSG00000277324, ENTPD7, ELMO2, ADCK1, RANBP1, COTL1, DPP9, FLII, AC090617.1, ACSM1, NIPSNAP2, RYK, ZSCAN5A-AS1, ENSG00000235189, RFT1, DGLUCY,
SLC22A17, ASH2L, RNASET2, MRPL55, IZUMO4, TMEM245, ENSG00000234494, HERPUD2, PHF23, VPS9D1, KCNH3, DIDO1, BORCS5, MIR22HG, TEX2, SLC9A9, AL160313.1, CARF, CRYGEP, CSNK2B, MKLN1, ABCG4, REEP4, SZRD1, KIAA0930,
NOS3, TELO2, RN7SL774P, FBXO24, PLA2G4C, MRTFB, ENSG00000235021, ASAP2, REM2, TMEM198, CCNB3, ARHGDIB, SLC25A46, BBS10, FAM13A, COL16A1, TRPS1, THBS3-AS1, SRF, ENSG00000238290, PAPOLA, MSH5, TAPT1, ZNF672, ORC4,
MCRIP2, EP400P1, C19orf53, DLG3, TMEM184B, DENND3, SERGEF, AC087289.2, ST3GAL2, ZNF44, TMEM74, NFYC, USF3, IPO8, GGA1, OSR2, GNB1, ZNF668, YPEL5, AC026202.2, POP5, COL1A1, YOD1, MAPK14, NFATC4,
GCN1, OTOG, TMEM119, PSD2, ANO10, RAB11FIP1, OR4K5, USP35, INPPL1, MRPL44, MAIP1, ENSG00000206120, SAXO5, SPACA6-AS1, PES1, IGFBP6, MB21D2, RN7SL466P, ST3GAL3, ZFAND3-DT, DCXR-DT, PSEN2, SLC25A12, TUBA1C, AP005273.1,
CCL24, SP3, MYO9A, PIAS3, FBXO44, ENSG00000269533, KDELR2, SDAD1P1, ZNF547, AL627230.4, CRTC1, ACTL8, TENT5B, ENSG00000214772, RNY3, PICALM, POLR3E, TMEM167A, SLC39A13, ENSG00000269181, CEP85L, PORCN-DT, CASP9, PMEPA1, LOC100506235,
LTAP1, KTN1-AS1, MGAT4B, SF3A3, OSBPL5, TMEM145, ENSG00000267179, S100A16, BDH2, REV3L, GBA2, DVL3, NRL, VAPA, HCFC1, EPB41, CLUH, SLC35C1, ARHGEF19, ATP6V1G2, ENSG00000257921, KCNIP2-AS1, SLC4A1AP, PROCA1, LRIG1,
TXNDC17, DBP, ATXN2, CAMKK2, BRD3OS, LRRC51, COX10, CKAP5, C2, ENSG00000245281, ENSG00000237054, F8, MPZL1, ZNF700, AMBRA1, PI4K2A, GNB1-DT, SRSF9, CPLANE2, BSG, EIF2AK3, NATD1, PDXK, KSR1, LMBR1L,
HAPLN4, ENSG00000250634, HOMER1, LETMD1, NFIA, KTN1, ENSG00000258941, SOSTDC1, LINGO1, GPS1, SLC6A9, THUMPD2, NIFK, GNB4, XPR1, SH3PXD2B, ATG2A, BICD1, PHETA1, SATB2, KCNK7, TMT1A, LINC00473, PJVK, AP000721.2,
CASTOR1, ABHD6, RAB11A, CDK4, DCPH1, C6orf136, USP10, COX6B2, ARRDC4, MRAS, USP2, GSTO1, METTL26, TUBBP9, XRCC4, PLA2G6, GAL3ST1, NFIX, PRPH, CAPS2, SUSD6, LINC03020, P2RX6, MSL1, MED22,
NFKBIL1, MAPKAPK3, SYCP2L, TMEM160, ENSG00000234775, TAGLN2, BRPF3, PBX1, CLIC2, ENSG00000230310, KCTD8, DNAJC25, GATA3-AS1, ENSG00000280303, MAT2B, DNAJC8, HES6, NOS2P4, SEC13, ZNF76, IFT43, GATAD2A, ENSG00000264058, ECI1-AS1, ACAP3,
UTP23, SPACA6, NR2F2, IREB2, AIFM1, RPL7A, CD2BP2, ACSM3, SUB1, KCTD10, ARID3A, SHB, PTPN21, HBP1, ERVE-5, MAGI1, ATXN1, IER5, AXL, VDAC1P13, ARHGAP33, LMO2, ARPIN-AP3S2, TRAPPC9, SETD2,
SREBF2, AACS, PSTK, GPAM, ANXA2R-AS1, SLC9A6, EGFR-AS1, TRAPPC2B, ENSG00000139323, C19orf25, GALE, SNUPN, CEP128, FBRS, CTNNA3, ENSG00000233236, GNRHR2, TBC1D13, FCSK, ARHGEF12, ENSG00000235833, ZFP69, LINC00690, ZNF609, ACTR1B,
ENSG00000283352, ENSG00000226314, ETS1, UQCC6, METTL1, PER2, FBXO11, PEX19, SLC26A6, AKR1B1, ABI1, PPP1R14C, AC083806.2, EMSY, AC006449.2, ITGA3, NUMA1, EIF3H, TCP10L, SNORD45C, LOC122526780, ERCC1, PPP1R18, GNA12, VSTM2L,
TMEM236, MAP3K11, LINC02028, NUCB1, C2CD2L, ETV3, VGF, ITPKC, SLC25A53, RPL12, RERE, SUGCT, TOPBP1, MPP1, PRKD2, DNAJC14, ATP8B1-AS1, ENSG00000279135, NBPF11, FKBP8, DCXR, AC027307.1, SH3BGR, LINC01690, ENSG00000223546,
ADAMTSL5, DENND4B, TLE4, EN2, GIPC1, ZNF783, RNASEK, FCHO1, MICAL3, C10orf88, WDR5, ZNF644, ENSG00000253047, SERTAD2, ENSG00000264845, ASMER1, SPATC1L, POU2F1, BCR, EFCAB14, MAP3K7, NAV1, ALDOA, SORBS1, EXPH5,
ENSG00000214546, TDP1, ENSG00000215067, JMJD4, IQANK1, HIF1AN, RHOQ, HMGB3, MIR3197, TMEM187, BCRP8, NBPF15, ENSG00000255073, SNX12, BPTF, TAF6L, HROB, DCAF11, DYSF, MCOLN1, PRKAG1, LOC124902629, SNORA70J, ADNP, VASN,
ZNF684, POGK, ABCA4, PRPF8, TNRC18, EMC9, DHRS12, NKILA, DPAGT1, LRATD2, LINC01962, UBE2D2, AC008686.1, INTS6, STX2, AGO2, PPFIA3, CASP8AP2, ENSG00000259053, UTS2B, RPS6KA1, G3BP1, TWSG1-DT, AMER1, DDX53,
COQ8B, TRAPPC8, ENSG00000278077, ELP3, CHPF, AC140725.1, TMC6, MIR550B1, ZSCAN5A, MYLK, UBE2I, IBA57, KCNN1, ZNF48, AC112219.2, ANKMY1, CYRIB, ENSG00000254692, RBM23, SYT7, SYPL2, MIR762HG, ENSG00000234261, POC1B-GALNT4, TSPAN3,
Metazoa_SRP, CKLF, RAP1A, YBX3, MTTP, SPATA41, PIK3C3, SDSL, VPS51, USP36, AL161785.2, FGGY, POGZ, SEPTIN9, CCP110, RFX5, TARS2, EDEM1, SELENOM, RELA, CCNH, PAFAH1B2, ANKRD10, LMCD1, ZNF623,
ENSG00000255872, ZBTB8A, BBC3, FAM234B, CCT7, TSC22D3, FER, NME3, UBE2V1, UBE2I-AS1, ENSG00000258569, LINC01366, UBE2F-SCLY, FBXL7, CYP1A1, CPEB1, MKNK1, TSHZ2, ZKSCAN3, HYAL2, MOB3A, SPATA24, NBEAL1, CHP1, IL18BP,
SPPL2A, SERTAD3, ENSG00000249745, TNK2, LGR6, TXNDC11, PRPF39, ENSG00000196826, TSPAN31, AC128687.2, ENSG00000249141, TEN1-CDK3, ZC3H13, ENSG00000063587, AC008406.3, CALN1, PPP2R5B, METAP2, IFNAR2, GJD3, INCA1, PTGES2-DT, PPP1R14B-AS1, RNF227, SARAF,
ZNF865, HNRNPH3, KIF6, FRYL, UBE2E2-DT, LINC01625, SPN, ENSG00000228288, ENSG00000230084, MMP15, EEF1AKMT3, KLRK1-AS1, RAN, HOXD8, ALKBH5, ENSG00000151611, ETFBKMT, CITED1, ENSG00000269026, ENSG00000268849, RBM15, PCM1, AC069213.1, MRPS17, NKX2-5,
CCDC85C, ENSG00000267952, ENSG00000178636, CCN1, BAZ2A, PALD1, OSGIN1, ENSG00000229931, PUS7L, B4GAT1-DT, PRMT3, PCGF6, RPSAP71, ENSG00000269859, CDK18, KANSL3, MAMLD1, RTCA, RPL29P34, GSE1, YARS1, TBCC, ENSG00000237438, TTC39A, ENSG00000268133,
ABCD3, BPNT2, NUP58, SIDT2, PLP1, ENSG00000283219, ITPK1, SNPH, TRMT2A, SLC25A28, CLDN5, NKX3-2, CLDN6, LOC102723305, ENDOG, ADGRB2, INKA2-AS1, ZBTB7A, NRXN3, PHRF1, NASP, DGUOK-AS1, TMEM120B, ARPC5L, CASP8,
YPEL2, CEPT1, ZMYM6, SOHLH2, MIA2, ENSG00000205534, FAM117B, MBOAT7, FAM222A-AS1, ENSG00000250654, NEBL, PROSER2-AS1, NPM3, HIPK2, TPRA1, PIK3CB, CDC14A, VAMP4, BTF3L4, STKLD1, SPIN1, BAZ1B, HES1, ENSG00000175170, RGS9,
CNNM4, GGT1, GAN, LINC02356, SCP2, SEPHS2, FBXO2, POC1A, FAM43A, NFIB, MCM7, ENSG00000233297, AC093512.1, ENSG00000223508, VEGFD, HACL2, CYP4B1, SCNN1A, ADH5, TNFRSF12A, GTF2H1, AL109976.1, SEC22C, AGPAT4, ZDHHC23,
BICRAL, MRM1, GFI1B, LAT, AC018653.1, MKLN1-AS, ZNF548, TRIM44, CSF2RB, SPRY1, ENSG00000255965, STX3, ENSG00000256906, IFFO2, LINC01132, MAP3K12, PSME4, PPP1R14A, AGA-DT, METAP1, ENSG00000260806, RHOC, CBLN1, RFNG, LSR,
WDR43, ENSG00000232352, BOLA3-DT, ENSG00000227110, ZFTA, ENSG00000279407, GMFB, WDR89, EXD1, ENSG00000231034, NFKBIE, LTK, SLC35D4, HTD2, MCEMP1, LY6S-AS1, YJU2B, ATP6V1G2-DDX39B, ZNF575, HERPUD2-AS1, GXYLT2, ANGEL2, IRGQ, PRRT1, DOHH,
PHPT1, GOLGA3, CSK, WDR37, NCOR2, SPRY4, SEC14L2, SLC12A5, PYM1, LCORL, SPSB1, KPNA2, TUBA3FP, LOC105375070, ADRB3, ECT2, FBXO9, UBAP2L, UBE2F, TMEM140, DRC9, ATXN7L1, DNAJC16, TUBAP14, ENSG00000279489,
CYP27B1, PELI2, ENSG00000237419, EPM2A-DT, STX16, FAM149A, LINC02391, RRAGB, PTGR3, MIDEAS, ENSG00000227398, NEU1, ABCA7, LMNA, ASL, CPD, EIF2AK3-DT, RBM18, B4GALT5, MAPKAP1, RBBP4, TBCK, BTBD2, MRRF, CDIPTOSP,
LOC124906209, MLLT6, UBR5, CREB3L1, TRIM21, SLC39A8, MIF, PTPN4, AC078929.1, CCDC47, PCF11, NBPF3, MBD5, GNS, MTMR11, RBPMS2, PSMD9, SREBF1, NEDD4L, PIGR, LRRC8A, MAST1, HEMK1, NAV3, ZNF576,
APOBEC3B, SLC27A1, MAP1S, UNC13A, MPLKIP, LRRC23, TM2D1, CFAP157, TCF7, ZNF436-AS1, RBM27-POU4F3, LSM12, FLAD1, ENSG00000273249, HOXC13, NEK6, CLN3, SMAD6, RO60, ZNF408, CASC11, ERVV-2, LINC02593, ENSG00000246982, STX5,
TMEM164, ENSG00000150526, TWSG1, SCARNA16, ADARB1, GRHL1, ETHE1, CS, PISD, TOLLIP, GAS2L1, SULT2B1, ACOT13, ENSG00000234478, DPF3, EPS15, KLK8, RPL17P41, NAA60, SAMD13, NBPF12, PDE2A, IRAG1, ENSG00000260778, C2orf92,
LOC101927344, SURF4, CSRP2, MCUR1, TDP2, CERCAM, ST6GALNAC6-1, C1R, DOCK7, RNU6-992P, ANKFN1, TRPV6, VASH1, SRP54, AL356019.1, LOC124903031, GON4L, MTERF2, DCAF10, ERF, OXR1, ETF1, AC005537.1, GNL3L, COMMD8,
MORC2, SEMA3B, ENSG00000233090, PRCC, STK35, RBL1, DIAPH2, AP001619.1, MIR548AW, TMEM91, CDC25B, AP3B2, TDG, DGKA, SMARCB1, SNHG12, RTN4IP1, EWSR1, MOB3C, MACF1, VPS8, DLG1, DERL1, VPS37D, PUSL1,
ENSG00000228709, USP22, SND1, PAK4, UBE2E2, ENSG00000283151, SAMMSON, BORCS8, TBKBP1, ENSG00000283623, TMED10, MECOM, HIBADH, PRKRA, LINC00540, ITGB3BP, KLC3, AC024619.1, ACTN2, ENSG00000283635, MGRN1, PLBD2, GPR158, LOC105372430, FOXO4,
AP4M1, PLAT, OGA, P2RX3, DDX42, ANAPC7, AC106028.2, FIS1, TULP2, CENPM, ING2-DT, POLG2, ZBTB12, EIF2S3, WDR81, IDI1, ZNF792, SRRM5, ZFP91, ENSG00000258101, PFKP, CCNG2, SQSTM1, ZFAND3, ENSG00000238045,
HDGF, MIGA2, AGA, PACSIN2, NTM-AS2, ENSA, DLG2, TMEM176B, EPC1, TMEM37, LMAN2L, SH2D6, ADORA1, LINC00881, UBALD1, ZNF416, JPH4, LIG3, GABBR1, TRIB1, DNAJC10, MEIS3, NR2C2AP, ENSG00000270632, INIP,
HES2, SYTL4, NDUFB9, ZMYM4, ENSG00000100101, SNHG20, ENSG00000214283, CYTH2, RNF44, SLC25A23, MEF2D, ASB16-AS1, RBM27, RNPS1, CYP19A1, IKBKB, CDIPT, PBX2, CCDC28B, COPS7A, RPP14, CCDC9, DNAJB1, FIZ1, AC126696.1,
RIC8A, DOCK7-DT, ERRFI1, MARK4, RGS16, POLI, PICART1, GMEB2, TLCD4-RWDD3, SIGLEC6, ARHGEF1, L1CAM-AS1, DOK4, SLC9D1, ENSG00000231856, ENSG00000258125, PTGES2, RAB30, DNAJB5, KLC4, AHCYL2, ADGRD1, SMARCA2, SEMA6C, AC005696.1,
GPR63, ZSWIM4, RCAN1, NR3C2, SFXN5, MAP4K2, GATA3, MICAL2, INPP5J, PPP1R13L, ZFX, PCYT1B-AS1, AC012615.1, CFAP46, DNAJC25-GNG10, CIRBP, TFDP1, BACE2, HIVEP3, HMG20B, WFDC21P, TLCD4, TBXAS1, BICRA, PTPN1,
AC010327.5, AC026726.1, POLDIP3, MAPKAPK2, GIT1, BICRA-AS2, KIF1C, WASH3P, PIERCE1, CCAR2, XPO7, DCUN1D2, MPP2, KPNA6, NICN1, MINDY2, LOC107986277, FLNC-AS1, RMND1, RBMS2, RGS12, ACVR1, PRR14L, FBXW7, AHCY,
GLRX, ADCY6, KCTD11, PCSK7, LPXN, TMUB2, ARHGEF2, AC022098.2, ZFAND1, GIT2, MED11, BCL9, PRICKLE1, KMT2A, MIR607, AC120498.9, AC103564.1, KHDC4, RAMACL, NCS1, TNRC6B, CECR2, CLDND1-AS1, AC107398.3, ENSG00000224616,
SLC44A2, ENSG00000268889, DNAJB5-DT, THAP9-AS1, KCTD21, UBE2N, ANO6, ENSG00000249345, HIBCH, SRGN, RFXANK, HEXIM1, KCTD3, ENSG00000268643, PORCN, ETV6, MRPS2, RND1, PRSS33, COLGALT1, IQCH-AS1, BCL9L, PIEZO1, EARS2, RARA,
PFDN4, ANKRD17, RFC2, DSTYK, CFAP91, AGO3, ENSG00000171714, CSNK1E, ANKRD24, CSPG4, CPAP, AC004908.2, RPL35A, DONSON, KLHL25, CACNG5, ENSG00000261485, FZD2, HDLBP, LARP1, SLC4A11, KLHL5, PEX11B, KRTAP5-AS1, SANBR,
INPP5A, UHRF2, DUSP8, AP000640.1, NPY1R, YIPF1, MAFG, MEIS1, UPP2, VAT1, CEP250, ENSG00000254621, AURKAIP1, AC092720.1, PHOSPHO1, ZNF683, REXO2, IER2, ENSG00000064489, ATOH8, ACTL6B, ABHD8, SGK3, LHX6, EPOP,
MAPK8IP1, ETV5, CENPE, IKBKB-DT, ASCC2, ENSG00000237352, PRR14, LRP4-AS1, OR52A4P, TRAF3IP2-AS1, ANLN, HEXIM2-AS2, NABP2, MILIP, PRKAR1A, SUCLG2-DT, METTL21A, LINC01825, MED13L, PITX1, STK36, ENPP6, ERICH6-AS1, ARFGEF1, SERPINF1,
DIPK2A, ROBO1, SBDS, ZNF524, RPL10P8, ADCY6-DT, PHLDA1, MNT, AC015909.3, TMEM232, STX5-DT, B2M, ESF1, ENSG00000261832, KIAA0753, HAUS2, CHAC1, LINC03235, Y_RNA, PCNX3, MGST1, KYAT1, ZNF703, AXIN2, LANCL1,
USP45, ADPRHL1, WDSUB1, LINC01128, ZYG11B, KDM6B, TKT, SUPT7L, CATIP, XXYLT1, APRT, MARCHF3, PLD1, CPS1, MVP, UBFD1, RPL21, ZFP64, TAL1, ATG5, POLA1, ENSG00000279599, SEC31A, MIR4726, ENSG00000280444,
DEXI, DDX10, VKORC1L1, PPP4R3A, EPHA1, BPIFB6, AL691403.2, SNAP47, CRTAP, ENSG00000275011, NBPF9, TRMT10A, PIAS4, ENSG00000283189, CALR, PMP22, AL445584.2, ZBTB22, SLC35D1, CCS, HDAC5, IKBKE, EFCAB7, MAP3K4, TMEM198B,
MINDY2-DT, CACNA1A, FUNDC1, ENSG00000278999, TMED1, ARRDC3, TCN2, TTC21B, SLC2A4, SNAP29, CBX6, EFCAB11, SHISA5, DUSP19, AL592431.2, ZNF551, CPEB1-AS1, IQCF5-AS1, ENSG00000271741, ADRA1A, TYW1, GP9, LCNL1, CDC37, UGGT2,
TMEM248, NBAS, ITIH1, ENSG00000257839, RASSF5, PATL2, TMEM39B, NBPF1, C19orf38, CHRNA1, EXOSC7, ZNF581, HNRNPL, TRIM65, POLR2B, MRTFA, NUCB2, ZBTB7C, RPL23AP8, DCTD, ARPIN, FER1L4, RPE, LENG9, E2F2,
ESRRB, ERGIC1, LRSAM1, YTHDC2, ATP6V1F, LPIN1, PTMA, MOCOS, LRCH4, SHKBP1, FNIP2, EFNB1, RBM39, ZNF596, ARMC9, SUGP1, OTUD7A, USP49, POLR1G, TMEM143, NR2F2-AS1, IFITM9P, RNA5SP319, IRAK4, LRFN3,
ITPRIPL2, ANKRD13B, LRP6, ITPRIPL1, CHD9NB, AHDC1, FOXN4, RABGGTB, C1orf122, PI4KA, ZFAND6, HSP90AB1, STX16-NPEPL1, RGS10, DYNLL1, ADGRG1, NKD2, H2AX, B4GALNT1, TSC1, MAPRE2, LINC02615, SNED1, CPB2-AS1, ZMYM3,
TAOK3, CFDP1, PPP1R14B, PTPRS, WRAP73, ENSG00000144455, CRELD1, AC018692.3, PRKCSH, IFT81, TMX2, CTNNBIP1, ENSG00000275294, YWHAEP7, SMARCA4, MKI67, VASP, CHMP4A, ITGB1, ZNF12, HPS3, OAF, TRA2A, LOC100288637, RNASEK-C17orf49,
ERICH6, MROH8, NMUR1, RPN2, TCP11L2, ENSG00000279753, UBALD2, GHDC, EFHD1, BDNF-AS, CRADD-AS1, KIAA2013, DIO1, DAGLB, SLC25A22, RBM44, SLC8B1, PROSER2, AKT2, HAPLN3, CNOT10, KRT8, YRDC, TXNDC12, RPL7AP77,
DUSP7, AC092162.2, KDM4C, MIA2-AS1, B4GALT1-AS1, TLCD3B, LINC00896, TRRAP, TUBAL3, MIEF2, PARD3B, EIF2B4, SOX5, MRPL2, CLIC1, SLC16A3, UVSSA, WWC2-AS1, CHD4, ABCC12, ASAH1, ENSG00000249888, LINC02643, NBR2, NAA25,
CCDC160, MAU2, GMEB1, VPS9D1-AS1, ENSG00000217801, XIST, EHMT2, ENSG00000261427, AC098934.4, AL162171.1, ENSG00000253227, AP001267.2, LOC101928893, TSC22D1, QRICH1
